Organism: Homo sapiens
Source: GenCC gene-disease validity submissions

Genes (1):
- SAG (S-antigen visual arrestin): definitive (autosomal dominant, G2P) PMID:9565049 PMID:28549094; limited (semidominant, PanelApp Australia) PMID:7670478 PMID:9565049; definitive (autosomal recessive, ClinGen) PMID:9452120 PMID:15234147

Disease: retinitis pigmentosa 47
Identifier: MONDO:0013407
